4th ventricle
Mus musculus, Alliance of Genome Resources curated wild-type expression

Identifier: EMAPA:16917
Parent terms: is a brain ventricle; part of future hindbrain; part of hindbrain
Child terms with annotated genes: 4th ventricle lateral recess (70); 4th ventricle ependyma (15); medullary velum (1)
Aspect: anatomical structure

Genes expressed here (149):
- 1700012B09Rik (RIKEN cDNA 1700012B09 gene): (TS20, knock-in reporter) PMID:28666954
- Ace (angiotensin I converting enzyme): (TS23, RNA in situ) PMID:21267068
- Acvr1b (activin A receptor, type 1B): (TS20, RNA in situ) PMID:7577669
- Aff2 (AF4/FMR2 family, member 2): (TS17, RNA in situ) PMID:9467002
- Agfg2 (ArfGAP with FG repeats 2): (TS23, RNA in situ) PMID:21267068
- Aimp1 (aminoacyl tRNA synthetase complex-interacting multifunctional protein 1): (TS18, RNA in situ) PMID:10878614
- Aldoc (aldolase C, fructose-bisphosphate): (TS22, RNA in situ) PMID:17626619
- Alk (anaplastic lymphoma kinase): (TS17, RNA in situ) PMID:16458083; (TS17, immunohistochemistry) PMID:16458083; 4 more
- Arsg (arylsulfatase G): (TS23, RNA in situ) PMID:21267068
- Bbs9 (Bardet-Biedl syndrome 9): (TS23, RNA in situ) PMID:21267068
- Bmp4 (bone morphogenetic protein 4): (TS21, RNA in situ) PMID:9187146
- Bmp5 (bone morphogenetic protein 5): (TS21, RNA in situ) PMID:9187146
- Bmp6 (bone morphogenetic protein 6): (TS21, RNA in situ) PMID:9187146
- Bmp7 (bone morphogenetic protein 7): (TS21, RNA in situ) PMID:9187146
- Bub1 (BUB1, mitotic checkpoint serine/threonine kinase): (TS23, RNA in situ) PMID:21267068
- Cacng4 (calcium channel, voltage-dependent, gamma subunit 4): (TS28, knock-in reporter)
- Capn5 (calpain 5): (TS28, knock-in reporter)
- Capn6 (calpain 6): (TS19, RNA in situ) PMID:10559499
- Capsl (calcyphosine-like): (TS23, RNA in situ) PMID:21267068
- Casp12 (caspase 12): (TS28, knock-in reporter)
- Cbs (cystathionine beta-synthase): (TS20, RNA in situ) PMID:12588964
- Ccdc181 (coiled-coil domain containing 181): (TS23, RNA in situ) PMID:21267068
- Ccdc187 (coiled-coil domain containing 187): (TS23, RNA in situ) PMID:21267068
- Ccdc39 (coiled-coil domain containing 39): (TS22, RNA in situ) PMID:29317443
- Cds1 (CDP-diacylglycerol synthase 1): (TS23, RNA in situ) PMID:21267068
- Cetn3 (centrin 3): (TS23, RNA in situ) PMID:21267068
- Cfap52 (cilia and flagella associated protein 52): (TS23, RNA in situ) PMID:21267068
- Chchd10 (coiled-coil-helix-coiled-coil-helix domain containing 10): (TS23, RNA in situ) PMID:21267068
- Chd7 (chromodomain helicase DNA binding protein 7): (TS20, RNA in situ) PMID:16207732
- Cimap3 (ciliary microtubule associated protein 3): (TS23, RNA in situ) PMID:21267068
- Clxn (calaxin): (TS23, RNA in situ) PMID:21267068
- Cntn1 (contactin 1): (TS23, RNA in situ) PMID:21267068
- Col2a1 (collagen, type II, alpha 1): (TS20, RNA in situ) PMID:1879363
- Csf1r (colony stimulating factor 1 receptor): (TS19, RNA in situ) PMID:7669676
- Ctso (cathepsin O): (TS23, RNA in situ) PMID:21267068
- Cxcl12 (C-X-C motif chemokine ligand 12): (TS19, RNA in situ) PMID:10479460
- Cxcr4 (C-X-C motif chemokine receptor 4): (TS22, RNA in situ) PMID:10479460; (TS20, RNA in situ) PMID:10479460; 1 more
- Daam2 (dishevelled associated activator of morphogenesis 2): (TS20, RNA in situ) PMID:15533824; (TS17, RNA in situ) PMID:15533824
- Dag1 (dystroglycan 1): (TS23, RNA in situ) PMID:8589441; (TS20, RNA in situ) PMID:8589441
- Deup1 (deuterosome assembly protein 1): (TS23, RNA in situ) PMID:21267068
- Dmd (dystrophin, muscular dystrophy): (TS20, RNA in situ) PMID:8589441; (TS23, RNA in situ) PMID:8589441
- Dusp6 (dual specificity phosphatase 6): (TS15, RNA in situ) PMID:11960712
- Dynlrb2 (dynein light chain roadblock-type 2): (TS23, RNA in situ) PMID:21267068
- Ecrg4 (ECRG4 augurin precursor): (TS23, RNA in situ) PMID:21267068
- Ednrb (endothelin receptor type B): (TS23, RNA in situ) PMID:21267068
- Efhc1 (EF-hand domain (C-terminal) containing 1): (TS26, immunohistochemistry) PMID:18164683; (TS26, RNA in situ) PMID:18164683
- Emb (embigin): (TS23, RNA in situ) PMID:21267068
- Enpp2 (ectonucleotide pyrophosphatase/phosphodiesterase 2): (TS23, RNA in situ) PMID:21267068
- Ephx1 (epoxide hydrolase 1, microsomal): (TS23, RNA in situ) PMID:21267068
- Eps8l2 (EPS8-like 2): (TS23, RNA in situ) PMID:21267068
- Erap1 (endoplasmic reticulum aminopeptidase 1): (TS28, knock-in reporter)
- Esrrg (estrogen-related receptor gamma): (TS28, knock-in reporter)
- Fastkd5 (FAST kinase domains 5): (TS23, RNA in situ) PMID:21267068
- Fat1 (FAT atypical cadherin 1): (TS22, RNA in situ) PMID:10741417; (TS20, RNA in situ) PMID:10741417; 1 more
- Fbln2 (fibulin 2): (TS22, RNA in situ) PMID:8850569
- Fgf15 (fibroblast growth factor 15): (TS22, RNA in situ) PMID:9310317; (TS20, RNA in situ) PMID:9310317
- Fgfr1 (fibroblast growth factor receptor 1): (TS20, RNA in situ) PMID:1321062
- Fhad1 (forkhead-associated phosphopeptide binding domain 1): (TS23, RNA in situ) PMID:21267068
- Folr1 (folate receptor alpha): (TS23, RNA in situ) PMID:21267068
- Foxa1 (forkhead box A1): (TS26, immunohistochemistry) PMID:15567715; (TS23, immunohistochemistry) PMID:15567715
- Foxa2 (forkhead box A2): (TS23, immunohistochemistry) PMID:15567715; (TS26, immunohistochemistry) PMID:15567715
- Foxj1 (forkhead box J1): (TS18, RNA in situ) PMID:9096351
- Gabbr1 (gamma-aminobutyric acid type B receptor subunit 1): (TS28, knock-in reporter)
- Gadd45g (growth arrest and DNA-damage-inducible 45 gamma): (TS23, RNA in situ) PMID:21267068
- Galnt1 (polypeptide N-acetylgalactosaminyltransferase 1): (TS23, RNA in situ) PMID:21267068
- Gpr19 (G protein-coupled receptor 19): (TS28, knock-in reporter)
- Grik5 (glutamate receptor, ionotropic, kainate 5 (gamma 2)): (TS28, knock-in reporter)
- Grin1 (glutamate receptor, ionotropic, NMDA1 (zeta 1)): (TS22, RNA in situ) PMID:16679559
- Grm7 (glutamate receptor, metabotropic 7): (TS28, knock-in reporter)
- Gsta4 (glutathione S-transferase, alpha 4): (TS23, RNA in situ) PMID:21267068
- Hacl1 (2-hydroxyacyl-CoA lyase 1): (TS23, RNA in situ) PMID:21267068
- Hap1 (huntingtin-associated protein 1): (TS17, RNA in situ) PMID:10713390
- Hkdc1 (hexokinase domain containing 1): (TS23, RNA in situ) PMID:21267068
- Hnrnpa0 (heterogeneous nuclear ribonucleoprotein A0): (TS21, RNA in situ) PMID:16033648
- Hoxa4 (homeobox A4): (TS20, RNA in situ) PMID:2576648
- Id1 (inhibitor of DNA binding 1, HLH protein): (TS22, RNA in situ) PMID:1426618
- Iffo2 (intermediate filament family orphan 2): (TS23, RNA in situ) PMID:21267068
- Ikbke (inhibitor of kappaB kinase epsilon): (TS23, RNA in situ) PMID:21267068
- Isca1 (iron-sulfur cluster assembly 1): (TS23, RNA in situ) PMID:21267068
- Kcne2 (potassium voltage-gated channel, Isk-related subfamily, gene 2): (TS23, RNA in situ) PMID:21267068
- Kif2c (kinesin family member 2C): (TS23, RNA in situ) PMID:21267068
- Kirrel2 (kirre like nephrin family adhesion molecule 2): (TS23, RNA in situ) PMID:21267068
- Krt8 (keratin 8): (TS23, RNA in situ) PMID:21267068
- Lims1 (LIM and senescent cell antigen-like domains 1): (TS23, RNA in situ) PMID:21267068
- Lipg (lipase G, endothelial type): (TS23, RNA in situ) PMID:21267068
- Mab21l2 (mab-21-like 2): (TS18, RNA in situ) PMID:10495284
- Mapk15 (mitogen-activated protein kinase 15): (TS23, RNA in situ) PMID:21267068
- Mapk4 (mitogen-activated protein kinase 4): (TS28, RNA in situ) PMID:20956558
- Melk (maternal embryonic leucine zipper kinase): (TS23, RNA in situ) PMID:21267068
- Mid1ip1 (Mid1 interacting protein 1 (gastrulation specific G12-like (zebrafish))): (TS22, RNA in situ) PMID:15070402
- Mmp9 (matrix metallopeptidase 9): (TS19, RNA in situ) PMID:7493406
- Ms4a3 (membrane-spanning 4-domains, subfamily A, member 3): (TS23, immunohistochemistry) PMID:15704002
- Msx1 (msh homeobox 1): (TS19, RNA in situ) PMID:2565810; (TS19, RNA in situ) PMID:1685989
- Mxra8 (matrix-remodelling associated 8): (TS23, RNA in situ) PMID:21267068
- Naaa (N-acylethanolamine acid amidase): (TS23, RNA in situ) PMID:21267068
- Neurog1 (neurogenin 1): (TS20, RNA in situ) PMID:9000438
- Neurog2 (neurogenin 2): (TS20, RNA in situ) PMID:9000438
- Ngfr (nerve growth factor receptor (TNFR superfamily, member 16)): (TS23, RNA in situ) PMID:21267068
- Nme7 (NME/NM23 family member 7): (TS23, RNA in situ) PMID:21267068
- Nr2f6 (nuclear receptor subfamily 2, group F, member 6): (TS22, RNA in situ) PMID:16679559
- Nxt1 (NTF2-related export protein 1): (TS21, RNA in situ) PMID:16033648
- Oca2 (oculocutaneous albinism II): (TS23, RNA in situ) PMID:21267068
- Odad1 (outer dynein arm docking complex subunit 1): (TS23, RNA in situ) PMID:21267068
- Ogn (osteoglycin): (TS23, RNA in situ) PMID:21267068
- Olig3 (oligodendrocyte transcription factor 3): (TS23, RNA in situ) PMID:21267068
- Otx2 (orthodenticle homeobox 2): (TS23, RNA in situ) PMID:21267068; (TS28, RNA in situ) PMID:15759271; 1 more
- Pacrg (PARK2 co-regulated): (TS23, RNA in situ) PMID:21267068
- Pde1b (phosphodiesterase 1B, Ca2+-calmodulin dependent): (TS28, knock-in reporter)
- Pecam1 (platelet/endothelial cell adhesion molecule 1): (TS22, immunohistochemistry) PMID:26646502
- Pgf (placental growth factor): (TS22, immunohistochemistry) PMID:26646502
- Pih1d2 (PIH1 domain containing 2): (TS23, RNA in situ) PMID:21267068
- Pomgnt1 (protein O-linked mannose beta 1,2-N-acetylglucosaminyltransferase): (TS23, RNA in situ) PMID:21267068
- Ppard (peroxisome proliferator activator receptor delta): (TS28, knock-in reporter)
- Ppfibp2 (PTPRF interacting protein, binding protein 2 (liprin beta 2)): (TS23, RNA in situ) PMID:21267068
- Ptpn13 (protein tyrosine phosphatase, non-receptor type 13): (TS26, RNA in situ) PMID:8749712
- Rbm15 (RNA binding motif protein 15): (TS21, RNA in situ) PMID:16033648
- Rdh5 (retinol dehydrogenase 5): (TS23, RNA in situ) PMID:21267068
- Ret (ret proto-oncogene): (TS20, RNA in situ) PMID:12759189; (TS17, RNA in situ) PMID:12759189
- Rnaseh2b (ribonuclease H2, subunit B): (TS23, RNA in situ) PMID:21267068
- Rsph1 (radial spoke head 1 homolog (Chlamydomonas)): (TS23, RNA in situ) PMID:21267068
- Rspo1 (R-spondin 1): (TS14, RNA in situ) PMID:14732490
- Rxrg (retinoid X receptor gamma): (TS23, RNA in situ) PMID:21267068
- Serpinb1b (serine (or cysteine) peptidase inhibitor, clade B, member 1b): (TS23, RNA in situ) PMID:21267068
- Sf3b4 (splicing factor 3b, subunit 4): (TS16, RNA in situ) PMID:9097020
- Sgk3 (serum/glucocorticoid regulated kinase 3): (TS23, RNA in situ) PMID:21267068
- Slc16a12 (solute carrier family 16 (monocarboxylic acid transporters), member 12): (TS23, RNA in situ) PMID:21267068
- Slc22a12 (solute carrier family 22 (organic anion/cation transporter), member 12): (TS28, knock-in reporter)
- Slc22a6 (solute carrier family 22 (organic anion transporter), member 6): (TS28, knock-in reporter)
- Slc6a11 (solute carrier family 6 (neurotransmitter transporter, GABA), member 11): (TS22, RNA in situ) PMID:15226823
- Slco1c1 (solute carrier organic anion transporter family, member 1c1): (TS23, RNA in situ) PMID:21267068
- Sox6 (SRY (sex determining region Y)-box 6): (TS17, RNA in situ) PMID:7567444
- Sspo (SCO-spondin): (TS28, immunohistochemistry) PMID:12909363
- Stam2 (signal transducing adaptor molecule (SH3 domain and ITAM motif) 2): (TS24, knock-in reporter) PMID:22143071; (TS25, knock-in reporter) PMID:22143071
- Tctn2 (tectonic family member 2): (TS23, RNA in situ) PMID:21267068
- Tesc (tescalcin): (TS19, RNA in situ) PMID:19345287
- Tmem70 (transmembrane protein 70): (TS23, RNA in situ) PMID:21267068
- Tmsb4x (thymosin, beta 4, X chromosome): (TS20, RNA in situ) PMID:7739809
- Tpp1 (tripeptidyl peptidase I): (TS28, knock-in reporter)
- Ttc21a (tetratricopeptide repeat domain 21A): (TS23, RNA in situ) PMID:21267068
- Ugt1a2 (UDP glucuronosyltransferase 1 family, polypeptide A2): (TS23, RNA in situ) PMID:21267068
- Ugt1a6a (UDP glucuronosyltransferase 1 family, polypeptide A6A): (TS23, RNA in situ) PMID:21267068
- Utrn (utrophin): (TS23, RNA in situ) PMID:8589441; (TS20, RNA in situ) PMID:8589441
- Vangl2 (VANGL planar cell polarity 2): (TS17, immunohistochemistry) PMID:37589075
- Vegfa (vascular endothelial growth factor A): (TS22, immunohistochemistry) PMID:26646502
- Vill (villin-like): (TS23, RNA in situ) PMID:21267068
- Vwa3a (von Willebrand factor A domain containing 3A): (TS23, RNA in situ) PMID:21267068
- Wdr31 (WD repeat domain 31): (TS23, RNA in situ) PMID:21267068
- Wnt7b (WNT family member 7B): (TS23, RNA in situ) PMID:21267068
- Wt1 (WT1 transcription factor): (TS23, RNA in situ) PMID:8382938

Further genes annotated to more specific terms (73):
- Abhd2 (abhydrolase domain containing 2)
- Abhd3 (abhydrolase domain containing 3)
- Acad8 (acyl-Coenzyme A dehydrogenase family, member 8)
- Arglu1 (arginine and glutamate rich 1)
- Arhgap24 (Rho GTPase activating protein 24)
- Atxn3 (ataxin 3)
- Bhmt (betaine-homocysteine methyltransferase)
- Btd (biotinidase)
- Ca2 (carbonic anhydrase 2)
- Calml4 (calmodulin-like 4)
- Cetn2 (centrin 2)
- Cfap69 (cilia and flagella associated protein 69)
- Cflar (CASP8 and FADD-like apoptosis regulator)
- Cldn1 (claudin 1)
- Clmn (calmin)
- Col9a3 (collagen, type IX, alpha 3)
- Coq8b (coenzyme Q8B)
- Ctnnd2 (catenin delta 2)
- Dcdc2a (doublecortin domain containing 2a)
- Dnajb13 (DnaJ heat shock protein family (Hsp40) member B13)
- Drc2 (dynein regulatory complex subunit 2)
- Efcab12 (EF-hand calcium binding domain 12)
- Efna5 (ephrin A5)
- Elovl7 (ELOVL fatty acid elongase 7)
- Fabp3 (fatty acid binding protein 3, muscle and heart)
- Fgfr4 (fibroblast growth factor receptor 4)
- Fjx1 (four jointed box 1)
- Gas1 (growth arrest specific 1)
- Gas6 (growth arrest specific 6)
- Gpc3 (glypican 3)
- Il1rap (interleukin 1 receptor accessory protein)
- Iqcg (IQ motif containing G)
- Laptm4b (lysosomal-associated protein transmembrane 4B)
- Lgals3bp (lectin, galactoside-binding, soluble, 3 binding protein)
- Lrrc46 (leucine rich repeat containing 46)
- Lrrk2 (leucine-rich repeat kinase 2)
- Marveld3 (MARVEL (membrane-associating) domain containing 3)
- Msi2 (musashi RNA-binding protein 2)
- Mycbpap (MYCBP associated protein)
- Oscp1 (organic solute carrier partner 1)
- Perp (PERP, TP53 apoptosis effector)
- Pla2g4a (phospholipase A2, group IVA (cytosolic, calcium-dependent))
- Plbd1 (phospholipase B domain containing 1)
- Ppp1r42 (protein phosphatase 1, regulatory subunit 42)
- Rara (retinoic acid receptor, alpha)
- Rarb (retinoic acid receptor, beta)
- Rarg (retinoic acid receptor, gamma)
- Rbm47 (RNA binding motif protein 47)
- Reln (reelin)
- Rsph9 (radial spoke head 9 homolog (Chlamydomonas))
- Sgms1 (sphingomyelin synthase 1)
- Shroom2 (shroom family member 2)
- Slc10a3 (solute carrier family 10 (sodium/bile acid cotransporter family), member 3)
- Slc13a1 (solute carrier family 13 (sodium/sulfate symporters), member 1)
- Slc16a6 (solute carrier family 16 (monocarboxylic acid transporters), member 6)
- Slc38a7 (solute carrier family 38, member 7)
- Slco1a6 (solute carrier organic anion transporter family, member 1a6)
- Sostdc1 (sclerostin domain containing 1)
- Stim1 (stromal interaction molecule 1)
- Stxbp2 (syntaxin binding protein 2)
- Tinagl1 (tubulointerstitial nephritis antigen-like 1)
- Tmem107 (transmembrane protein 107)
- Tmem108 (transmembrane protein 108)
- Tmem9 (transmembrane protein 9)
- Trim71 (tripartite motif-containing 71)
- Ttc12 (tetratricopeptide repeat domain 12)
- Ttc29 (tetratricopeptide repeat domain 29)
- Ugt1a1 (UDP glucuronosyltransferase 1 family, polypeptide A1)
- Ugt1a10 (UDP glycosyltransferase 1 family, polypeptide A10)
- Ugt1a6b (UDP glucuronosyltransferase 1 family, polypeptide A6B)
- Vat1l (vesicle amine transport protein 1 like)
- Vnn1 (vanin 1)
- Yap1 (yes-associated protein 1)
